# HIPPOCAMPAL SUBFIELD CA3 VOLUME

Organism: Homo sapiens
Source: Enrichr library GWAS Catalog 2025
Set type: genes mapped to variants associated with a trait
Resource: https://www.ebi.ac.uk/gwas

Genes (9):
ABRAXAS2 EEF1AKMT2 FAM53B FBXW8 HRK LEMD3 MSRB3 RNFT2 WIF1
